Organism: Caenorhabditis elegans
Source: WormBase anatomy annotations

Genes expressed here (3):
- fkh-2 (Forkhead box protein fkh-2): WBPaper00004461
- pes-1 (Forkhead box protein pes-1): WBPaper00001926
- pal-1 (Homeobox protein pal-1): WBPaper00004499

Genes expressed here: WBPaper00040986 (16):
- elt-6 (Transcription factor elt-6)
- cdc-5L (Cell division cycle 5-like protein)
- C25D7.10 (TPT domain-containing protein)
- swsn-7 (ARID domain-containing protein;SWI/SNF chromatin remodeling complex subunit swsn-7)
- myrf-2 (Myelin regulatory factor homolog 2, N-terminal)
- tbx-8 (T-box transcription factor tbx-8)
- R144.3 (C2H2-type domain-containing protein)
- ceh-21 (Homeobox protein ceh-21)
- pbrm-1 (Bromo domain-containing protein;HMG box domain-containing protein)
- dhhc-10 (Palmitoyltransferase)
- lin-26 (Transcription factor lin-26)
- moe-3 (CCCH-type zinc finger protein moe-3)
- saeg-2 (Suppressor of activated egl-4 protein 2)
- ceh-41 (Homeobox domain-containing protein)
- mep-1 (MOG interacting and ectopic P-granules protein 1)
- fkh-4 (Forkhead box protein fkh-4)

Structure: Dppa
embryonic cell
Identifier: WBbt:0006106
Parent terms: is a embryonic cell
